Organism: Homo sapiens
Source: Rat Genome Database disease ontology annotations
Evidence codes: IAGP association of genotype and phenotype

Genes annotated directly (2):
- PHOX2B (paired like homeobox 2B): IAGP from ClinVar; IAGP from OMIM; IAGP from ClinVar PMID:12631670; 12 more
- RET (ret proto-oncogene): IAGP from ClinVar PMID:10090908; IAGP from ClinVar PMID:25741868

Disease: Congenital Central Hypoventilation Syndrome 1
Identifier: DOID:9000270
Synonyms: CCHS1; congenital central hypoventilation syndrome 1 with or without Hirschsprung disease
Parent terms: is a congenital central hypoventilation syndrome
